Organism: Rattus norvegicus
Source: DrugCentral

Targets (4):
- Chrm1 (cholinergic receptor, muscarinic 1): pKi 4.21; gpcr
- Slc6a2 (solute carrier family 6 member 2): pKi 5.5; transporter
- Slc6a3 (solute carrier family 6 member 3): pKi 7.49; transporter
- Slc6a4 (solute carrier family 6 member 4): pKi 7.35; transporter

Compound: cocaine
